Compound: SGC-AAK1-1
Species: Homo sapiens
Database: Probes & Drugs

Targets (10):
- GAK (cyclin G associated kinase): biochemical pActivity 5.77
- STK16 (serine/threonine kinase 16): biochemical pActivity 6.57
- BMP2K (BMP2 inducible kinase): inhibitor; biochemical pActivity 7.77; cellular pActivity 5.55
- COQ8A (coenzyme Q8A): inhibitor; biochemical pActivity 5.83
- AAK1 (AP2 associated kinase 1): inhibitor; biochemical pActivity 6.3; cellular pActivity 6.32
- RIOK1 (RIO kinase 1): inhibitor; biochemical pActivity 7.14
- PIP5K1C (phosphatidylinositol-4-phosphate 5-kinase type 1 gamma): biochemical pActivity 6.58
- CDKL2 (cyclin dependent kinase like 2): biochemical pActivity 6.06
- RIOK3 (RIO kinase 3): biochemical pActivity 6.54
- MYLK2 (myosin light chain kinase 2): biochemical pActivity 6.02
